ossification involved in bone maturation
Mus musculus, Gene Ontology annotations

The formation of bone or of a bony substance, or the conversion of fibrous tissue or of cartilage into bone, involved in the progression of the skeleton from its formation to its mature state.

Identifier: GO:0043931
Synonyms: ossification involved in skeletal development
Parent terms: is a ossification; part of bone maturation
Child terms with annotated genes: bone mineralization involved in bone maturation (8)
Aspect: biological process
Evidence codes: IEA electronic annotation; IGI genetic interaction; IMP mutant phenotype; ISO sequence orthology

Genes annotated directly (15):
- Plxnb1 (plexin B1): involved in, IMP PMID:22019888
- Adamts7 (ADAM metallopeptidase with thrombospondin type 1 motif 7): involved in, IGI with Adamts7 (occurs in hindlimb tendon) PMID:29618652; IGI with Adamts12 (occurs in ligament) PMID:29618652; IGI with Adamts12 (occurs in meniscus of knee) PMID:29618652; IGI with Adamts12 (occurs in hindlimb tendon) PMID:29618652; 1 more
- Ryr1 (ryanodine receptor 1, skeletal muscle): involved in, IMP PMID:18003898
- Ext1 (exostosin glycosyltransferase 1): acts upstream of or within, IMP PMID:29415886
- Sema4d (sema domain, immunoglobulin domain (Ig), transmembrane domain (TM) and short cytoplasmic domain, (semaphorin) 4D): involved in, IMP PMID:22019888; IEA; ISO
- Adamts17 (ADAM metallopeptidase with thrombospondin type 1 motif 17): involved in, IEA
- Dchs2 (dachsous cadherin related 2): involved in, IEA
- Thbs3 (thrombospondin 3): acts upstream of or within, IMP PMID:15964815
- Rhoa (ras homolog family member A): involved in, IMP PMID:22019888
- Adamts12 (ADAM metallopeptidase with thrombospondin type 1 motif 12): involved in, IGI with Adamts7 (occurs in ligament) PMID:29618652; IGI with Adamts7 (occurs in meniscus of knee) PMID:29618652; IGI with Adamts7 (occurs in hindlimb tendon) PMID:29618652; IGI with Adamts12 (occurs in hindlimb tendon) PMID:29618652; 1 more
- Dchs1 (dachsous cadherin related 1): acts upstream of or within, IMP (occurs in sternum) PMID:21303848 | involved in, IEA
- Zbtb16 (zinc finger and BTB domain containing 16): involved in, ISO
- Xylt1 (xylosyltransferase 1): involved in, IMP PMID:24161523
- Ebp (EBP cholestenol delta-isomerase): involved in, IEA
- Fat4 (FAT atypical cadherin 4): acts upstream of or within, IMP (occurs in sternum) PMID:21303848 | involved in, IEA

Further genes annotated to more specific terms (8):
Ano6, Ccdc154, Enpp1, Ift80, Igf1, Lep, Phospho1, Snx10
